FAM20A (Homo sapiens): relations recorded in MSigDB transcription factor motif sets

FAM20A has its expression controlled by ETS2; FOXA2; GFI1; GTF2A1; GTF2A2; JUN; MAZ; STAT4; STAT6.